Organism: Homo sapiens
Source: miEAA, miRPathDB GO Biological process mature

microRNAs (2):
- hsa-miR-200a-3p
- hsa-miR-141-3p

microRNA set: interneuron axon guidance
